Organism: Homo sapiens
Source: CellMarker 2.0
Tissue: Fetal liver
Condition: normal

Marker genes (2):
- CD34 (CD34 molecule): experiment (PMID 32690901)
- MPO (myeloperoxidase): experiment (PMID 32690901)

Cell type: Myeloid progenitor cell, Fetal liver
Cell Ontology: CL:0000839
Papers: Comparative analysis of cell lineage differentiation during hepatogenesis in humans and mice at the single-cell transcriptome level. Cell research 2020 (PMID 32690901)
